Compound: DACINOSTAT
Species: Homo sapiens
Database: Probes & Drugs

Targets (13):
- HDAC1 (histone deacetylase 1): biochemical pActivity 7.5; cellular pActivity 7.3
- HDAC8 (histone deacetylase 8): biochemical pActivity 7.5; cellular pActivity 7.3
- HDAC6 (histone deacetylase 6): biochemical pActivity 7.5; cellular pActivity 7.3
- HDAC2 (histone deacetylase 2): biochemical pActivity 7.5; cellular pActivity 7.3
- HDAC5 (histone deacetylase 5): biochemical pActivity 7.5; cellular pActivity 7.3
- CYP3A4 (cytochrome P450 family 3 subfamily A member 4): biochemical pActivity 4.85
- HDAC4 (histone deacetylase 4): biochemical pActivity 7.5; cellular pActivity 7.3
- HDAC7 (histone deacetylase 7): biochemical pActivity 7.5; cellular pActivity 7.3
- HDAC3 (histone deacetylase 3): biochemical pActivity 7.5; cellular pActivity 7.3
- HDAC9 (histone deacetylase 9): inhibitor; biochemical pActivity 5.05
- KCNH2 (potassium voltage-gated channel subfamily H member 2): biochemical pActivity 4.99; cellular pActivity 4.91
- HDAC11 (histone deacetylase 11): biochemical pActivity 7.5; cellular pActivity 7.3
- HDAC10 (histone deacetylase 10): biochemical pActivity 7.5; cellular pActivity 7.3
